# abnormality of the mouth

Organism: Homo sapiens
Source: Harmonizome dataset GWASdb SNP-Phenotype Associations
Set type: phenotype
Association: gene-phenotype associations by manual GWAS curation
Measurement: genetic association by data aggregation from genome-wide association and other genetic association studies

An abnormality of the mouth. (Human Phenotype Ontology, HP_0000153)

Genes (644):
TAS2R38, ADK, CACNA1S, HMGA2, RAD51B, MSRB3, IGF2BP1, BMP4, TEX14, PRH1-PRR4, RBFOX1, JAM3, CACNB2, OPN1SW, CSMD1, PTPRT, C14orf93, LOC338667, RNF43, PROM1, ABCA4, IRF6, DLEU7, EXOC2, NKAIN3,
TENM2, FHIT, RPS6KA2, SHTN1, HSF5, DLGAP1, EDA, UTP25, PBX1, IGF2R, ABCB5, PLPPR5, NLGN1, ITGA8, MAST4, GRID1, ZFHX3, LRP1B, MVB12B, TANC2, SYT14, BMP6, GLT6D1, GPR39, PAX7,
NAALADL2, TRAF3IP3, LYZL2, SOX5, THADA, LINGO2, ZNF618, CTNND2, KCNMA1, DOCK8, PLXDC2, ASTN2, SLIT3, LOC643542, ADTRP, NTN1, EML6, PHACTR2, ABCG2, DAAM2, SKA2, CLEC5A, CDKN3, PIP5K1B, GABRP,
ADAMTS3, RAB3C, TTLL12, SEMA4D, AGK, ARHGAP29, ATXN7L1, DENND11, EDAR, SH3BP4, SCUBE1, NKAIN2, ADGRE1, TXNDC16, EPHA3, MPPED2, ZIC2, BIRC5, FILIP1L, COL8A1, TTC27, NT5DC1, TIMP2, BEST3, BOC,
OTOF, WDR73, FBXO38, THSD4, AAMP, LBP, ARHGAP8, SIDT1, LINC00486, CES4A, FMN1, RUNDC1, ROBO2, PCDH7, ELF4, ACTN2, RTEL1, PCDH9, UHRF2, PAK1, ACOT12, CEP15, LTBP1, FRMD4A, DOCK2,
ST20, ROCK1P1, ERC2, CTNNA3, IL17D, ACTN1, RASGRF2, TBC1D1, DYM, TCP11L1, MTUS1, ARHGAP27P1, KCNK10, PLEKHM1P1, TTR, CAMTA1, PSMA8, KCNJ16, ERGIC1, CADM1, SCN2A, ZNF579, MAP3K7CL, SLC25A10, TGIF1,
CHST9, ETNK2, CCDC38, SYT17, CYRIA, KLHL1, VAT1, NTRK2, CAV2, LOC100132731, ATXN3, CCDC13, HYCC1, OPCML, NPAP1, KDM4B, PAX5, NCKAP5, ABCA1, GRIK1, PVALB, MYO16, SCN9A, PPM1E, RAD51C,
CHD1L, THSD7B, KCNH1, GRM7, APBB2, MTMR4, GPN1, IQSEC1, FOXA1, HS6ST2, CDH13, FAM135B, SMURF2, HLA-DOA, PIK3C2G, FGFR2, MAP2, STARD8, FRMD3, C3orf52, FER1L5, CYLD, CACNA2D4, PRSS23, OR5AR1,
PARD6B, PRRT3, SMCO4, PRTG, PPP2R5C, NELL1, DEGS2, NCOR2, CACNA1D, SLC8A1, GRIN2B, TRAPPC11, RGS6, OR8U3, MAP3K9, TRIO, ZHX3, GABBR2, ALG14, PTPRD, KLHL26, NINJ2, LVRN, CD247, ANKRD18CP,
USP31, LAMA1, EVA1A, A1CF, NTNG1, ERBB2, GRM4, FAM227B, TSHR, SEC16A, POU5F1, LUZP2, RBM20, TCP11L2, GPR137C, FGFBP1, AK9, ZNF608, FHOD3, OFCC1, TKT, RYR2, NFRKB, LINC00536, PPP4R4,
PALLD, GRM5, NOL4, KALRN, PRKAG2, CNTN6, ENO4, OR9G1, HCG9, TMC3, PRICKLE1, PLCG1, SCG5, MTSS1, GFRA1, NCOA2, SMTNL2, CLYBL, PMM2, SKINT1L, TAP2, MUC4, DLG2, KIF6, PID1,
PTGER3, PLLP, ITGAV, SUGP2, SMARCA2, RHPN2, MACROD2, PTPRM, EVL, DLC1, GIPC3, ST6GALNAC3, TP63, CYP4Z1, DLG1, BRINP3, MSX2, KREMEN1, PDE10A, ANXA6, PPM1H, SCN10A, SPACA3, SECISBP2L, RUNX3,
PIK3R5, NRG1, LIMCH1, SHROOM3, GRIK4, SAP30BP, CDK13, ZNF385B, MIR31HG, PHLDB2, TAS2R19, KCNE1, DIRC3, RFX1, RBFOX3, SLC6A3, WDR46, LRRK2, ITPRID1, NFIB, PDE8B, NDST4, IGSF11, CCNY, OR8K1,
PDE1C, BRCA1, CDH12, ASIC2, MROH2A, PHF1, SHC4, DTX3L, ABI3BP, SGSM2, FBXL17, CDYL, LOC100132891, EXPH5, FAXC, LARP1, FLT4, UBQLN1, INPP5E, FRMD4B, APOLD1, APBA1, GLP1R, TTL, WDR11,
FAM187B, PON2, AASS, ENDOD1, THBS4, ZBTB24, SPOCD1, MAP2K5, DNAH11, HFE, KCNIP1, HIPK3, PRR16, ZNF839, TMEFF2, SIGLEC1, CNGB3, SPOCK1, ECSIT, ZMYND8, HABP2, DOK5, SAMSN1, USP45, NR5A2,
ZFP57, TBC1D10C, HDAC4, THEM5, DSCAML1, PTGFR, AXIN1, SUGCT, COLEC12, TRIM37, FUT2, DPYD, PRKCB, P2RX4, ARHGEF18, HS6ST3, MINK1, GRHL3, PACRG, TGM6, DOCK4, SLC2A5, PLPP4, HS6ST1, HSD11B1,
FAT1, APPL1, FAM162A, ANXA10, FMN2, C1S, OSBPL3, RASGRP3, LOC284395, PLEKHH2, KCNH7, ASCC3, FRMD1, ITPKB, KCNQ1, LRRIQ3, LOC284294, CHRM5, CIDEA, SYNGR1, PARD3, DYSF, ZNF831, LOC285768, PDZD2,
CDC50CP, C1orf198, WWOX, NCAM1, FMO5, TEAD1, MMP16, HIVEP3, SH3GL3, MAPRE2, LILRB2, PKIB, MYO3B, FAM124A, ARHGEF26-AS1, LOC100505940, MYO5B, PRKG1, UNQ6494, GABRB2, WDR33, CYP2J2, LINC02898, CPNE4, LINC03122,
ZNF366, RRP1, EPB41L4A, LARP4B, SLC25A32, CRACD, NBR2, RASGEF1C, KIAA1549, DAB1, SEZ6L, NBR1, MUC20, H4C8, SMAP2, KATNBL1, NUGGC, RYR1, SNX8, TBXAS1, SSBP3, AGPAT3, CDYL2, CSTF3, SCHIP1,
NEDD9, EPHB2, KCNA5, TNIP3, CREB5, ATP2B2, MTX2, SPATS2L, PDGFD, TOP1, MATR3, AUTS2, MRPL13, AP4S1, PRUNE2, ERBB4, CEP128, LINC00518, NOX4, XYLT1, SPNS3, KSR2, NPAS3, KIF26B, ABTB2,
ADAM33, HPSE2, PLS1, CD36, LOC400794, CCDC150, MTA1, LRRC32, LSM4, IKBKE, TNFRSF8, NEGR1, NRG3, CCDC172, PAK5, MCF2L2, COL25A1, TMEM123, DGKG, MGAM, PCSK5, PPP2R5E, BARX1, SMOC1, FFAR4,
NALCN, SMG6, AVEN, ROS1, ZNF638, WWC3, ALPK2, CABIN1, SGCG, PDE6C, DHX32, IFI35, RORA, NALF1, C10orf105, FANK1, WDR1, TMCO4, RPL27, TLL2, GALNT18, TTC7A, DGKB, BCL2, CAMK1D,
FLJ45831, SPOP, GLIS3, LHCGR, TRABD, SMAD3, RBMS1, SRR, PDE4B, DDX39B, SLC36A1, MDGA2, EML1, ANKRD55, C14orf132, F2RL2, SLC22A1, SIM2, ATP10B, DTD1, ZDHHC21, CRIM1, LMBR1, RND2, GAREM1,
MGMT, MTMR3, BDKRB1, KCNMB2, ITPR2, TBC1D26, SWAP70, CHMP4C, STK32C, LRRC8D, PTPRG, CHAMP1, MEIS2, KIRREL3, CNTN4, ARHGEF5, PRPSAP2, ARID5B, TRAF3IP2, HSPA13, ITFG1, HYDIN, LOC100507391, BTN2A1, HEG1,
WNT9A, AHNAK, ZNF530, PARL, BCAT1, ZCCHC17, SLC7A7, ADGRB2, SEC23B, SGIP1, ADCY10, SRGAP3, SHANK3, PIGW, SLC15A1, MTPAP, CDKN2B-AS1, TIAM1, ZNF385D, SYNPR, MYOM2, EFCAB6, CTNNA2, LATS2, GUCY1A1,
MARCHF1, ABCA9, ADORA1, ATP6V0A4, ATP6V1G2-DDX39B, GABRG3, LOC100505478, TTC39B, HLA-DQA1, LSAMP, KCNB2, FAM169BP, DEPDC7, SCLT1, MAGI2, DISC1, CYP4F2, SLC25A21, SPMIP7

Link: http://jjwanglab.org/gwasdb/gwasdb2/gwasdb2/go_trait/HP:0000153
